Relations of Homo sapiens MYBPH in curated interaction databases, through Pathway Commons

MYBPH interacts with BAG3 (BioGRID) [PMID 23824909]; CAPN3 (IntAct/BioGRID) [PMID 23414517]; ELAVL1 (BioGRID) [PMID 19322201]; MYBPC2 (HPRD) [PMID 12154082]; PPP1R21 (IntAct/BioGRID) [PMID 26496610]; ROCK1 (IntAct) [PMID 22085929]; TGS1 (IntAct/BioGRID) [PMID 26496610]; TTN (IntAct/BioGRID) [PMID 23414517]; UBL7 (IntAct/BioGRID) [PMID 23414517]; WRAP53 (IntAct/BioGRID) [PMID 26496610]; ZBTB38 (IntAct/BioGRID) [PMID 23414517].